# visual primordium (part 1 of 2)

Organism: Drosophila melanogaster
Source: Alliance of Genome Resources curated wild-type expression

Primordium that develops from the posterior procephalic region of the embryo and gives rise to visual structures of the larva and adult (Green et al., 1993; Chang et al., 2001). An optic placode forms from cells of the visual primordium when they become columnar in shape towards the end of stage 11 (Green et al., 1993; Chang et al., 2001). This placode invaginates during stages 12-13, forming a deep pouch of approximately 85 cells (Green et al., 1993). Its ventral lip segregates from the rest of the primordium and develops into the Bolwig organ (Green et al., 1993). The remainder of the placode, which will form the optic lobe, detaches from the surface of the embryo and attaches to the lateral brain, maintaining a tubular appearance until larval hatching (Green et al., 1993). Its anterior and posterior domains will become the larval inner and outer optic anlage, respectively (Chang et al., 2001). The cells that will become the eye disc are anterior and dorsal to the optic lobe placode cells (Chang et al., 2001). They move into the interior of the embryo during head involution, when they are pushed under the dorsal ridge (Huang et al., 2017).

Genes expressed here (432):
- salm: (embryonic stage 11, RNA in situ); (embryonic stage 9, RNA in situ); 2 more
- yem: (embryonic stage 9, RNA in situ); (embryonic stage 10, RNA in situ)
- Btk: (embryonic stage 9, RNA in situ); (embryonic stage 10, RNA in situ)
- asf1: (embryonic stage 10, RNA in situ); (embryonic stage 9, RNA in situ)
- odd: (embryonic stage 9, RNA in situ); (embryonic stage 10, RNA in situ)
- slp2: (embryonic stage 9, RNA in situ); (embryonic stage 10, RNA in situ)
- Orc2: (embryonic stage 10, RNA in situ); (embryonic stage 9, RNA in situ)
- sob: (embryonic stage 9, RNA in situ); (embryonic stage 10, RNA in situ)
- Nek2: (embryonic stage 10, RNA in situ); (embryonic stage 9, RNA in situ)
- tsl: (embryonic stage 10, RNA in situ); (embryonic stage 9, RNA in situ)
- Dg: (embryonic stage 10, RNA in situ); (embryonic stage 9, RNA in situ)
- hng2: (embryonic stage 10, RNA in situ); (embryonic stage 9, RNA in situ)
- TfAP-2: (embryonic stage 10, RNA in situ); (embryonic stage 9, RNA in situ)
- Lint-O: (embryonic stage 9, RNA in situ); (embryonic stage 10, RNA in situ)
- seq (sequoia): (embryonic stage 10, RNA in situ); (embryonic stage 9, RNA in situ)
- Mnt: (embryonic stage 9, RNA in situ); (embryonic stage 10, RNA in situ)
- x16: (embryonic stage 10, RNA in situ); (embryonic stage 9, RNA in situ)
- CG11164: (embryonic stage 9, RNA in situ); (embryonic stage 10, RNA in situ)
- CG9135 (uncharacterized protein): (embryonic stage 10, RNA in situ); (embryonic stage 9, RNA in situ)
- Snr1 (Snf5-related 1): (embryonic stage 9, RNA in situ); (embryonic stage 10, RNA in situ)
- Elba2: (embryonic stage 10, RNA in situ); (embryonic stage 9, RNA in situ)
- Gen: (embryonic stage 9, RNA in situ); (embryonic stage 10, RNA in situ)
- Rga: (embryonic stage 9, RNA in situ); (embryonic stage 10, RNA in situ)
- bora: (embryonic stage 10, RNA in situ); (embryonic stage 9, RNA in situ); 2 more
- Doc1: (embryonic stage 10, RNA in situ); (embryonic stage 9, RNA in situ)
- Rtel1: (embryonic stage 9, RNA in situ); (embryonic stage 10, RNA in situ)
- CG32354: (embryonic stage 9, RNA in situ); (embryonic stage 10, RNA in situ)
- chn: (embryonic stage 10, RNA in situ); (embryonic stage 9, RNA in situ)
- homer: (embryonic stage 9, RNA in situ); (embryonic stage 10, RNA in situ)
- Rbbp5: (embryonic stage 10, RNA in situ); (embryonic stage 9, RNA in situ)
- skd: (embryonic stage 9, RNA in situ); (embryonic stage 10, RNA in situ)
- hkb: (embryonic stage 10, RNA in situ); (embryonic stage 9, RNA in situ)
- Hsp83 (Heat shock protein 83): (embryonic stage 9, RNA in situ); (embryonic stage 10, RNA in situ)
- sktl: (embryonic stage 10, RNA in situ); (embryonic stage 9, RNA in situ)
- corto: (embryonic stage 10, RNA in situ); (embryonic stage 9, RNA in situ)
- Coop: (embryonic stage 9, RNA in situ); (embryonic stage 10, RNA in situ)
- RfC4: (embryonic stage 9, RNA in situ); (embryonic stage 10, RNA in situ)
- Boh1: (embryonic stage 10, RNA in situ); (embryonic stage 9, RNA in situ)
- bi: (embryonic stage 10, RNA in situ); (embryonic stage 9, RNA in situ)
- Alh: (embryonic stage 9, RNA in situ); (embryonic stage 10, RNA in situ)
- RanGAP: (embryonic stage 10, RNA in situ); (embryonic stage 9, RNA in situ)
- Grip84: (embryonic stage 11, RNA in situ); (embryonic stage 12, RNA in situ)
- CG12592: (embryonic stage 9, RNA in situ); (embryonic stage 10, RNA in situ)
- insc: (embryonic stage 9, RNA in situ); (embryonic stage 11, RNA in situ); 2 more
- cas: (embryonic stage 9, RNA in situ); (embryonic stage 10, RNA in situ)
- CG13912: (embryonic stage 10, RNA in situ); (embryonic stage 9, RNA in situ)
- Gfrl: (embryonic stage 11, in situ reporter) PMID:26053861; (embryonic stage 12, in situ reporter) PMID:26053861
- l(3)neo38: (embryonic stage 9, RNA in situ); (embryonic stage 10, RNA in situ)
- Wnt4: (embryonic stage 10, RNA in situ); (embryonic stage 9, RNA in situ)
- row: (embryonic stage 10, RNA in situ); (embryonic stage 9, RNA in situ)
- dbo: (embryonic stage 9, RNA in situ); (embryonic stage 10, RNA in situ)
- Cph: (embryonic stage 10, RNA in situ); (embryonic stage 9, RNA in situ)
- Doc2: (embryonic stage 10, RNA in situ); (embryonic stage 9, RNA in situ)
- CG4452: (embryonic stage 10, RNA in situ); (embryonic stage 9, RNA in situ)
- Sce (Sex combs extra): (embryonic stage 9, RNA in situ); (embryonic stage 10, RNA in situ)
- Nup50: (embryonic stage 10, RNA in situ); (embryonic stage 9, RNA in situ)
- aos: (embryonic stage 10, RNA in situ); (embryonic stage 9, RNA in situ)
- CG43693: (embryonic stage 9, RNA in situ); (embryonic stage 10, RNA in situ)
- en (engrailed): (embryonic stage 9, RNA in situ); (embryonic stage 10, RNA in situ)
- Set8: (embryonic stage 9, RNA in situ); (embryonic stage 10, RNA in situ)
- CG4951: (embryonic stage 10, RNA in situ); (embryonic stage 9, RNA in situ)
- CG3184: (embryonic stage 10, RNA in situ); (embryonic stage 9, RNA in situ)
- eya (eyes absent): (embryonic stage 12, RNA in situ) PMID:10357938; (embryonic stage 10, RNA in situ); 5 more
- in: (embryonic stage 10, RNA in situ); (embryonic stage 9, RNA in situ)
- E(spl)m8-HLH: (embryonic stage 12, RNA in situ); (embryonic stage 10, RNA in situ); 2 more
- E5: (embryonic stage 10, RNA in situ); (embryonic stage 9, RNA in situ)
- Rrp1: (embryonic stage 9, RNA in situ); (embryonic stage 10, RNA in situ)
- hid: (embryonic stage 11, RNA in situ); (embryonic stage 9, RNA in situ); 2 more
- rump: (embryonic stage 9, RNA in situ); (embryonic stage 10, RNA in situ)
- hb: (embryonic stage 10, RNA in situ); (embryonic stage 9, RNA in situ)
- Meltrin: (embryonic stage 9, RNA in situ); (embryonic stage 10, RNA in situ)
- Orc5: (embryonic stage 9, RNA in situ); (embryonic stage 10, RNA in situ)
- Stat92E: (embryonic stage 9, RNA in situ); (embryonic stage 10, RNA in situ)
- emei: (embryonic stage 10, RNA in situ); (embryonic stage 9, RNA in situ)
- trx: (embryonic stage 10, RNA in situ); (embryonic stage 9, RNA in situ)
- Ndfip: (embryonic stage 10, RNA in situ); (embryonic stage 9, RNA in situ)
- msps: (embryonic stage 9, RNA in situ); (embryonic stage 10, RNA in situ)
- ATPsyndelta: (embryonic stage 9, RNA in situ); (embryonic stage 10, RNA in situ)
- pths: (embryonic stage 9, RNA in situ); (embryonic stage 10, RNA in situ)
- CG6791: (embryonic stage 9, RNA in situ); (embryonic stage 10, RNA in situ)
- btd: (embryonic stage 9, RNA in situ); (embryonic stage 10, RNA in situ)
- Aos1: (embryonic stage 9, RNA in situ); (embryonic stage 10, RNA in situ)
- Cad74A (Cadherin 74A): (embryonic stage 9, RNA in situ); (embryonic stage 10, RNA in situ)
- mirr: (embryonic stage 10, RNA in situ); (embryonic stage 9, RNA in situ)
- drl: (embryonic stage 10, RNA in situ); (embryonic stage 12, RNA in situ) PMID:20978080; 1 more
- E(spl)mbeta-HLH: (embryonic stage 10, RNA in situ); (embryonic stage 9, RNA in situ)
- Nrt: (embryonic stage 9, RNA in situ); (embryonic stage 10, RNA in situ)
- Ect3: (embryonic stage 9, RNA in situ); (embryonic stage 10, RNA in situ)
- milt: (embryonic stage 9, RNA in situ); (embryonic stage 10, RNA in situ)
- toy: (embryonic stage 9, RNA in situ); (embryonic stage 16, immunohistochemistry) PMID:26976323; 1 more
- E(spl)mdelta-HLH (Enhancer of split mdelta, helix-loop-helix): (embryonic stage 10, RNA in situ); (embryonic stage 11, RNA in situ); 2 more
- Obp99a: (embryonic stage 9, RNA in situ); (embryonic stage 10, RNA in situ)
- GstS1: (embryonic stage 9, RNA in situ); (embryonic stage 10, RNA in situ)
- CG32066: (embryonic stage 9, RNA in situ); (embryonic stage 10, RNA in situ)
- E(spl)m5-HLH: (embryonic stage 10, RNA in situ); (embryonic stage 9, RNA in situ)
- RapGAP1: (embryonic stage 10, RNA in situ); (embryonic stage 9, RNA in situ)
- CG5160: (embryonic stage 9, RNA in situ); (embryonic stage 10, RNA in situ)
- Sf3b2: (embryonic stage 10, RNA in situ); (embryonic stage 9, RNA in situ)
- CG42724: (embryonic stage 10, RNA in situ); (embryonic stage 9, RNA in situ)
- achi: (embryonic stage 9, RNA in situ); (embryonic stage 10, RNA in situ)
- RnpS1: (embryonic stage 10, RNA in situ); (embryonic stage 9, RNA in situ)
- BEAF-32: (embryonic stage 10, RNA in situ); (embryonic stage 9, RNA in situ)
- Ppa: (embryonic stage 10, RNA in situ); (embryonic stage 9, RNA in situ)
- bard: (embryonic stage 10, RNA in situ); (embryonic stage 9, RNA in situ)
- Rbf2: (embryonic stage 10, RNA in situ); (embryonic stage 9, RNA in situ)
- Piezo: (embryonic stage 10, RNA in situ); (embryonic stage 9, RNA in situ)
- Optix: (embryonic stage 10, RNA in situ); (embryonic stage 9, RNA in situ)
- comm: (embryonic stage 10, RNA in situ); (embryonic stage 11, RNA in situ); 2 more
- Nnf1a: (embryonic stage 9, RNA in situ); (embryonic stage 10, RNA in situ)
- Blimp-1: (embryonic stage 9, RNA in situ); (embryonic stage 10, RNA in situ)
- Pak: (embryonic stage 12, RNA in situ); (embryonic stage 11, RNA in situ); 2 more
- Ts: (embryonic stage 9, RNA in situ); (embryonic stage 10, RNA in situ)
- Cdk7: (embryonic stage 10, RNA in situ); (embryonic stage 9, RNA in situ)
- Bili: (embryonic stage 9, RNA in situ); (embryonic stage 10, RNA in situ); 2 more
- wech: (embryonic stage 9, RNA in situ); (embryonic stage 10, RNA in situ)
- dnk: (embryonic stage 9, RNA in situ); (embryonic stage 10, RNA in situ)
- dnr1 (defense repressor 1): (embryonic stage 9, RNA in situ); (embryonic stage 10, RNA in situ)
- Sdc: (embryonic stage 9, RNA in situ); (embryonic stage 10, RNA in situ)
- noc: (embryonic stage 10, RNA in situ); (embryonic stage 9, RNA in situ)
- path: (embryonic stage 12, RNA in situ); (embryonic stage 11, RNA in situ); 2 more
- Iswi: (embryonic stage 9, RNA in situ); (embryonic stage 10, RNA in situ)
- E(spl)m2-BFM: (embryonic stage 10, RNA in situ); (embryonic stage 9, RNA in situ)
- Trim9: (embryonic stage 9, RNA in situ); (embryonic stage 10, RNA in situ)
- pdm2: (embryonic stage 9, RNA in situ); (embryonic stage 11, RNA in situ); 2 more
- CycA: (embryonic stage 10, RNA in situ); (embryonic stage 9, RNA in situ)
- zf30C: (embryonic stage 9, RNA in situ); (embryonic stage 10, RNA in situ)
- Cam (Calmodulin): (embryonic stage 10, RNA in situ); (embryonic stage 9, RNA in situ)
- mad2: (embryonic stage 10, RNA in situ); (embryonic stage 9, RNA in situ)
- brk: (embryonic stage 9, RNA in situ); (embryonic stage 10, RNA in situ)
- hbn: (embryonic stage 12, RNA in situ); (embryonic stage 11, RNA in situ)
- Mink: (embryonic stage 9, RNA in situ); (embryonic stage 10, RNA in situ)
- hd: (embryonic stage 9, RNA in situ); (embryonic stage 10, RNA in situ)
- rau: (embryonic stage 9, RNA in situ); (embryonic stage 10, RNA in situ)
- CG1416: (embryonic stage 12, RNA in situ); (embryonic stage 11, RNA in situ)
- CG7457: (embryonic stage 10, RNA in situ); (embryonic stage 9, RNA in situ)
- Septin2: (embryonic stage 9, RNA in situ); (embryonic stage 10, RNA in situ)
- Mcm3: (embryonic stage 10, RNA in situ); (embryonic stage 9, RNA in situ)
- Map60: (embryonic stage 10, RNA in situ); (embryonic stage 9, RNA in situ)
- RPA1: (embryonic stage 10, RNA in situ); (embryonic stage 9, RNA in situ)
- cutlet: (embryonic stage 10, RNA in situ); (embryonic stage 9, RNA in situ)
- lov: (embryonic stage 9, RNA in situ); (embryonic stage 10, RNA in situ)
- CBP: (embryonic stage 10, RNA in situ); (embryonic stage 9, RNA in situ)
- sd: (embryonic stage 10, RNA in situ); (embryonic stage 9, RNA in situ)
- CG3764: (embryonic stage 10, RNA in situ); (embryonic stage 9, RNA in situ)
- E2f1: (embryonic stage 9, RNA in situ); (embryonic stage 10, RNA in situ)
- Rif1: (embryonic stage 9, RNA in situ); (embryonic stage 10, RNA in situ)
- for: (embryonic stage 11, RNA in situ); (embryonic stage 10, RNA in situ); 2 more
- gukh: (embryonic stage 9, RNA in situ); (embryonic stage 10, RNA in situ)
- Orct2: (embryonic stage 9, RNA in situ); (embryonic stage 10, RNA in situ)
- tld: (embryonic stage 10, RNA in situ); (embryonic stage 9, RNA in situ)
- pros: (embryonic stage 10, RNA in situ); (embryonic stage 9, RNA in situ)
- bsk: (embryonic stage 9, RNA in situ); (embryonic stage 10, RNA in situ)
- trn: (embryonic stage 10, RNA in situ); (embryonic stage 9, RNA in situ)
- halo: (embryonic stage 10, RNA in situ); (embryonic stage 9, RNA in situ)
- Hsdl2: (embryonic stage 9, RNA in situ); (embryonic stage 10, RNA in situ)
- Orc6: (embryonic stage 10, RNA in situ); (embryonic stage 9, RNA in situ)
- shg: (embryonic stage 10, RNA in situ); (embryonic stage 9, RNA in situ)
- Neu2: (embryonic stage 9, RNA in situ); (embryonic stage 10, RNA in situ)
- Poc1: (embryonic stage 9, RNA in situ); (embryonic stage 10, RNA in situ)
- kuk: (embryonic stage 10, RNA in situ); (embryonic stage 9, RNA in situ)
- CG15696: (embryonic stage 10, RNA in situ); (embryonic stage 9, RNA in situ)
- spidey (spidey): (embryonic stage 9, RNA in situ); (embryonic stage 10, RNA in situ)
- mab-21: (embryonic stage 9, RNA in situ); (embryonic stage 10, RNA in situ)
- CG30427: (embryonic stage 9, RNA in situ); (embryonic stage 10, RNA in situ)
- Sgsh: (embryonic stage 12, RNA in situ); (embryonic stage 11, RNA in situ)
- PolD1: (embryonic stage 10, RNA in situ); (embryonic stage 9, RNA in situ)
- l(2)k09913 (lethal (2) k09913): (embryonic stage 10, RNA in situ); (embryonic stage 9, RNA in situ)
- CG10939: (embryonic stage 9, RNA in situ); (embryonic stage 10, RNA in situ)
- knrl: (embryonic stage 10, RNA in situ); (embryonic stage 9, RNA in situ)
- oc: (embryonic stage 9, RNA in situ); (embryonic stage 10, RNA in situ)
- Slbp: (embryonic stage 9, RNA in situ); (embryonic stage 10, RNA in situ)
- Ptr: (embryonic stage 10, RNA in situ); (embryonic stage 9, RNA in situ)
- CG14722: (embryonic stage 9, RNA in situ); (embryonic stage 10, RNA in situ)
- RPA2 (Replication protein A2): (embryonic stage 10, RNA in situ); (embryonic stage 9, RNA in situ)
- wntD (wnt inhibitor of Dorsal): (embryonic stage 10, RNA in situ); (embryonic stage 9, RNA in situ)
- IntS4: (embryonic stage 9, RNA in situ); (embryonic stage 10, RNA in situ)
- lin-28: (embryonic stage 10, RNA in situ); (embryonic stage 9, RNA in situ)
- danr: (embryonic stage 9, RNA in situ); (embryonic stage 10, RNA in situ)
- CG7800: (embryonic stage 10, RNA in situ); (embryonic stage 9, RNA in situ)
- Taf13: (embryonic stage 9, RNA in situ); (embryonic stage 10, RNA in situ)
- Rcc1: (embryonic stage 10, RNA in situ); (embryonic stage 9, RNA in situ)
- nrv2: (embryonic stage 9, RNA in situ); (embryonic stage 10, RNA in situ)
- Fkbp39: (embryonic stage 10, RNA in situ); (embryonic stage 9, RNA in situ)
- dac: (embryonic stage 9, RNA in situ); (embryonic stage 10, RNA in situ)
- Lac: (embryonic stage 10, RNA in situ); (embryonic stage 9, RNA in situ)
- CG14561: (embryonic stage 10, RNA in situ); (embryonic stage 9, RNA in situ)
- Cdk1: (embryonic stage 10, RNA in situ); (embryonic stage 9, RNA in situ)
- pzg: (embryonic stage 9, RNA in situ); (embryonic stage 10, RNA in situ)
- smo: (embryonic stage 11, RNA in situ) PMID:20978080; (embryonic stage 9, RNA in situ); 3 more
- CG11696: (embryonic stage 10, RNA in situ); (embryonic stage 9, RNA in situ)
- RhoGAP71E (Rho GTPase activating protein at 71E): (embryonic stage 10, RNA in situ); (embryonic stage 9, RNA in situ)
- Sema5c: (embryonic stage 9, RNA in situ); (embryonic stage 10, RNA in situ)
- link: (embryonic stage 9, RNA in situ); (embryonic stage 10, RNA in situ)
- timeout: (embryonic stage 9, RNA in situ); (embryonic stage 10, RNA in situ)
- SoxN: (embryonic stage 9, RNA in situ); (embryonic stage 10, RNA in situ)
- CG5033: (embryonic stage 9, RNA in situ); (embryonic stage 10, RNA in situ)
- dpa: (embryonic stage 9, RNA in situ); (embryonic stage 10, RNA in situ)
- CG4455: (embryonic stage 11, RNA in situ); (embryonic stage 12, RNA in situ); 2 more
- neur: (embryonic stage 10, RNA in situ); (embryonic stage 9, RNA in situ)
- Klp61F: (embryonic stage 9, RNA in situ); (embryonic stage 10, RNA in situ)
- CG1663: (embryonic stage 9, RNA in situ); (embryonic stage 10, RNA in situ)
- CG2915: (embryonic stage 9, RNA in situ); (embryonic stage 10, RNA in situ)
- pnt (pointed): (embryonic stage 9, RNA in situ); (embryonic stage 11, RNA in situ); 2 more
- smal: (embryonic stage 10, RNA in situ); (embryonic stage 9, RNA in situ)
- Ama: (embryonic stage 9, RNA in situ); (embryonic stage 10, RNA in situ)
- NetA (Netrin-A): (embryonic stage 10, RNA in situ); (embryonic stage 9, RNA in situ)
- smg: (embryonic stage 10, RNA in situ); (embryonic stage 9, RNA in situ)
- phtm: (embryonic stage 9, RNA in situ); (embryonic stage 10, RNA in situ)
- rept: (embryonic stage 9, RNA in situ); (embryonic stage 10, RNA in situ)
- frj: (embryonic stage 10, RNA in situ); (embryonic stage 9, RNA in situ)
- Nxt1: (embryonic stage 9, RNA in situ); (embryonic stage 10, RNA in situ)
- RalGPS: (embryonic stage 9, RNA in situ); (embryonic stage 10, RNA in situ)
- sti: (embryonic stage 9, RNA in situ); (embryonic stage 10, RNA in situ)
- ci: (embryonic stage 10, RNA in situ); (embryonic stage 11, protein expression) PMID:20978080; 1 more
- Uba1: (embryonic stage 9, RNA in situ); (embryonic stage 10, RNA in situ)
- Tet: (embryonic stage 9, RNA in situ); (embryonic stage 10, RNA in situ)

Identifier: FBbt:00001059
Parent terms: is a developing embryonic structure; is a primordium; is a anterior ectoderm derivative; part of early extended germ band embryo
